# neuromuscular disorder, congenital, with dysmorphic facies

Organism: Homo sapiens
Source: GenCC gene-disease validity submissions

Genes (1):
- FILIP1 (filamin A interacting protein 1): moderate (autosomal recessive, G2P) PMID:36943452; strong (autosomal recessive, PanelApp Australia) PMID:36943452

Identifier: MONDO:0958332
